Organism: Homo sapiens
Source: CellMarker 2.0
Tissue: Bone marrow
Condition: B-Acute Lymphoblastic Leukemia

Marker genes (15):
- CAMK4 (calcium/calmodulin dependent protein kinase IV): experiment (PMID 32470390)
- CD28 (CD28 molecule): experiment (PMID 32470390)
- LINC02446 (long independently transcribed non-coding RNA 2446): experiment (PMID 32470390)
- TRAC (T cell receptor alpha constant): experiment (PMID 32470390)
- TRAT1 (T cell receptor associated transmembrane adaptor 1): experiment (PMID 32470390)
- CD3G (CD3 gamma subunit of T-cell receptor complex): experiment (PMID 32470390)
- CD8B (CD8 subunit beta): experiment (PMID 32470390)
- CD3D (CD3 delta subunit of T-cell receptor complex): experiment (PMID 32470390)
- LAT (linker for activation of T cells): experiment (PMID 32470390)
- TRABD2A (TraB domain containing 2A): experiment (PMID 32470390)
- CD2 (CD2 molecule): experiment (PMID 32470390)
- NELL2 (neural EGFL like 2): experiment (PMID 32470390)
- BCL11B (BCL11 transcription factor B): experiment (PMID 32470390)
- RCAN3 (regulator of calcineurin 3): experiment (PMID 32470390)
- CD27 (CD27 molecule): experiment (PMID 32470390)

Cell type: T cell, Bone marrow, B-Acute Lymphoblastic Leukemia
Cell Ontology: CL:0000084
Papers: Extensive Remodeling of the Immune Microenvironment in B-cell Acute Lymphoblastic Leukemia. Cancer cell 2020 (PMID 32470390)
